Organism: Macaca mulatta
Source: Gene Ontology annotations
Aspect: molecular function
Evidence codes: IBA biological aspect of ancestor; IEA electronic annotation; ISS sequence or structural similarity

Genes annotated directly (4):
- CYGB (cytoglobin): enables, IEA
- SOD1: enables, IBA; IEA; ISS
- SOD2: enables, IEA; IBA; ISS
- SOD3: enables, IBA; IEA

GO term: superoxide dismutase activity
Catalysis of the reaction: 2 superoxide + 2 H+ = O2 + H2O2.
Identifier: GO:0004784
Synonyms: superoxide:superoxide oxidoreductase activity
Parent terms: is a antioxidant activity; is a oxidoreductase activity, acting on superoxide radicals as acceptor
